CDC26 (Homo sapiens): relations recorded in curated interaction databases

CDC26 interacts with ACOT8 (BioGRID) [PMID 33961781]; ANAPC1 (IntAct/DIP/BioGRID/HPRD) [PMID 10922056, 16648845, 20360068, 22939629, 25043029, 26083744 and 5 more]; ANAPC10 (IntAct/DIP/BioGRID/HPRD) [PMID 10922056, 16648845, 20360068, 25043029, 26083744, 26344197 and 4 more]; ANAPC11 (IntAct/DIP/HPRD) [PMID 10922056, 16648845, 25043029, 26083744, 27120157, 27509861]; ANAPC13 (IntAct/DIP/BioGRID) [PMID 20360068, 22939629, 25043029, 26083744, 27120157, 27509861 and 3 more]; ANAPC15 (IntAct/DIP/BioGRID) [PMID 23007861, 25043029, 26083744, 26496610, 27120157, 27509861 and 1 more]; ANAPC16 (IntAct/DIP/BioGRID) [PMID 20360068, 25043029, 26083744, 26344197, 27120157, 27509861 and 2 more]; ANAPC2 (IntAct/DIP/BioGRID/HPRD) [PMID 10922056, 12956947, 20360068, 25043029, 26083744, 27120157 and 3 more]; ANAPC4 (IntAct/DIP/BioGRID/HPRD) [PMID 10922056, 16648845, 20360068, 23078409, 25043029, 25490258 and 8 more]; ANAPC5 (IntAct/DIP/BioGRID/HPRD) [PMID 10922056, 16648845, 20360068, 25043029, 26083744, 27120157 and 3 more]; ANAPC7 (IntAct/DIP/BioGRID/HPRD) [PMID 10922056, 16648845, 20360068, 25043029, 26083744, 26344197 and 4 more]; ANO6 (IntAct/BioGRID) [PMID 28514442]; APC2 (HPRD) [PMID 16648845]; ATXN1 (IntAct) [PMID 32814053]; BRD3 (BioGRID) [PMID 30554943]; BUB1B (IntAct/BioGRID) [PMID 20360068, 27509861, 35271311]; BUB3 (IntAct) [PMID 20360068]; C16orf87 (BioGRID) [PMID 33961781]; CARM1 (BioGRID) [PMID 33961781]; CCDC22 (BioGRID) [PMID 35271311]; CDC16 (IntAct/DIP/BioGRID/HPRD) [PMID 10922056, 16648845, 19668213, 20360068, 21516116, 21988832 and 13 more]; CDC20 (IntAct/DIP/BioGRID) [PMID 20360068, 23443559, 25306918, 25723520, 26811472, 27120157 and 2 more]; CDC23 (IntAct/DIP/BioGRID/HPRD) [PMID 10922056, 16648845, 20360068, 25043029, 26083744, 26496610 and 4 more]; CDC27 (IntAct/DIP/BioGRID/HPRD) [PMID 10922056, 12956947, 14657031, 16364912, 16648845, 20360068 and 10 more]; EIF4G1 (BioGRID) [PMID 35271311].
CDC26 interacts with FBXO5 (IntAct/DIP/BioGRID) [PMID 20360068, 26083744, 33961781, 35271311]; FZR1 (IntAct/DIP/BioGRID) [PMID 12956947, 20360068, 25043029, 25723520, 26083744, 28514442 and 2 more]; H1-0 (BioGRID) [PMID 35271311]; H2AZ1 (BioGRID) [PMID 35271311]; H3-4 (IntAct/BioGRID) [PMID 30021884]; H4C1 (BioGRID) [PMID 30804502]; H4C11 (BioGRID) [PMID 30804502]; H4C12 (BioGRID) [PMID 30804502]; H4C13 (BioGRID) [PMID 30804502]; H4C14 (BioGRID) [PMID 30804502]; H4C15 (BioGRID) [PMID 30804502]; H4C16 (BioGRID) [PMID 30804502]; H4C2 (BioGRID) [PMID 30804502]; H4C3 (BioGRID) [PMID 30804502]; H4C4 (BioGRID) [PMID 30804502]; H4C5 (BioGRID) [PMID 30804502]; H4C6 (BioGRID) [PMID 30804502]; H4C8 (BioGRID) [PMID 30804502]; H4C9 (BioGRID) [PMID 30804502]; HMGA1 (BioGRID) [PMID 35271311]; IZUMO1 (IntAct/BioGRID) [PMID 28514442]; KIF2B (IntAct/BioGRID) [PMID 28514442]; LATS1 (BioGRID) [PMID 25723520]; LATS2 (BioGRID) [PMID 29183995]; MAD2L1 (IntAct/BioGRID) [PMID 25723520, 27509861, 33961781].
CDC26 interacts with MAGIX (IntAct/BioGRID) [PMID 26186194, 28514442, 33961781]; MYC (IntAct) [PMID 21150319]; NEK2 (IntAct/BioGRID) [PMID 20360068, 35271311, 36736316]; NUCKS1 (BioGRID) [PMID 35271311]; PENK (IntAct/BioGRID) [PMID 26186194, 28514442, 33961781]; PHF8 (BioGRID) [PMID 23979597]; PNOC (BioGRID) [PMID 33961781]; SOX2 (IntAct/BioGRID) [PMID 23667531]; SP7 (IntAct/BioGRID) [PMID 35140242]; TAF6 (BioGRID) [PMID 26344197]; TOP1 (BioGRID) [PMID 35271311]; TRIM25 (BioGRID) [PMID 29117863]; TRIM28 (BioGRID) [PMID 35271311]; USP37 (BioGRID) [PMID 26299517]; ZRANB1 (BioGRID) [PMID 35944360].
CDC26 is in a complex with ANAPC1 (IntAct) [PMID 9695848, 14681455, 15678131, 16364912, 16896351]; ANAPC10 (IntAct) [PMID 9695848, 14681455, 15678131, 16364912, 16896351]; ANAPC11 (IntAct) [PMID 9695848, 14681455, 15678131, 16364912, 16896351]; ANAPC13 (IntAct) [PMID 9695848, 14681455, 15678131, 16364912, 16896351]; ANAPC15 (IntAct) [PMID 9695848, 14681455, 15678131, 16364912, 16896351]; ANAPC16 (IntAct) [PMID 9695848, 14681455, 15678131, 16364912, 16896351]; ANAPC2 (IntAct) [PMID 9695848, 14681455, 15678131, 16364912, 16896351]; ANAPC4 (IntAct) [PMID 9695848, 14681455, 15678131, 16364912, 16896351]; ANAPC5 (IntAct) [PMID 9695848, 14681455, 15678131, 16364912, 16896351]; ANAPC7 (IntAct) [PMID 9695848, 14681455, 15678131, 16364912, 16896351]; CDC16 (IntAct) [PMID 9695848, 14681455, 15678131, 16364912, 16896351]; CDC23 (IntAct) [PMID 9695848, 14681455, 15678131, 16364912, 16896351]; CDC27 (IntAct) [PMID 9695848, 14681455, 15678131, 16364912, 16896351].